Organism: Homo sapiens
Source: DGIdb

Targets (5):
- CHRNB1 (cholinergic receptor nicotinic beta 1 subunit): inhibitor; ChEMBL
- CHRND (cholinergic receptor nicotinic delta subunit): inhibitor; ChEMBL
- CHRNE (cholinergic receptor nicotinic epsilon subunit): inhibitor; ChEMBL
- CHRNA1 (cholinergic receptor nicotinic alpha 1 subunit): inhibitor; ChEMBL
- CHRNG (cholinergic receptor nicotinic gamma subunit): inhibitor; ChEMBL

Compound: TUBOCURARINE CHLORIDE
